TG(18:4(6Z,9Z,12Z,15Z)/22:0/18:4(6Z,9Z,12Z,15Z))
Homo sapiens, Harmonizome dataset HMDB Metabolites of Enzymes

Link: http://www.hmdb.ca/metabolites/HMDB55387
Set type: metabolite
Association: protein-metabolite associations by manual literature curation
Measurement: association by literature curation

Genes (34):
APOA1, APOA4, APOA5, APOB, APOC3, APOE, CD36, CEL, CES1, CETP, CPT1A, CPT1B, CPT2, DGAT1, DGAT2, LIPA, LIPC, LIPE, LIPF, LIPG, LPL, MGLL, MOGAT1, MOGAT2, MOGAT3,
MTTP, P4HB, PLB1, PNLIP, PNLIPRP1, PNLIPRP2, PNPLA3, PNPLA4, SLC27A1
